Organism: Mus musculus
Source: MSigDB 2026.2.Mm, Mammalian Phenotype Ontology

Members (422):
Tmem225, Ccdc28a, Garin5b, Spaca1, Guf1, Hadh, Herc4, Pick1, Ssh2, Iftap, Teshl, Pfn4, Krt19, Chd5, Vdac3, Spata33, Iqch, Cstf2t, Qrich2, Rara, Mfsd6l, Ccdc157, Dnaaf3, Spag4, Elovl2,
Dnah8, Spata16, Garin5a, Poc1b, Tent5c, Fshr, Wdr11, Mns1, Rpl39l, Ahr, Garin1a, Lztfl1, Ttc21a, Bcorl1, Pla2g3, Catsper4, Ttll5, Ccdc178, Cabs1, Osbp2, Lrrc23, Zfp42, Camk4, Brdt, Ift56,
Tsks, Mlx, Agfg1, Gnrhr, Aurkc, Cfap47, Galnt3, Bbs2, Cox7b2, AU040320, Ccdc42, Tssk6, Rnf133, Bbs7, Garin1b, Gsk3a, Rsph6a, Garin4, Bbs4, Enkd1, Dynlt2a1, Ccdc38, Tent5d, Agbl5, Cfap61,
Cdc14a, Taf7l, Dzip1, Tex50, Vps13a, Spag6l, Tnp2, Cfap58, Henmt1, Gykl1, Bscl2, Cfap52, Wfs1, Ap1g1, Ddhd1, Grid2, Ppp1cc, Cdk16, Misfa, Dcaf17, Prm1, Fbxo24, Orai1, Meig1, Tbc1d21,
Zdhhc19, Drc7, Taldo1, Arl6, Rfx2, Styxl1, Adad2, Lrrc56, Ido1, Tekt2, Emc10, Tbpl1, Cfap65, Foxj1, Slc9a8, Pdcl2, Vps13b, Ct55, Eno4, Ttc6, Gt(ROSA)26Sor, Actl7b, Taf4b, Pafah1b1, Tex46,
Nf1, Kpna6, Cfap43, Fyn, Tex44, Ica1l, Parp11, Cabcoco1, Tgfb2, Spink2, Izumo3, Rxrb, Agpat3, Adad1, Iqcn, Arsa, Ccdc63, Cyp17a1, Fads2, Sun5, Kcnj6, Atp1a4, Hoatz, Ankrd31, Jund,
Akap9, Tpgs1, Cfap206, Ccdc183, Cfap69, Clip1, Cfap97d1, Axdnd1, Cd59b, Akap4, Gpx5, Dcaf8, Pmfbp1, Vps54, Ggnbp1, Spem1, Ttll1, Tpte, Kcng4, Ppp3r2, Dpy19l2, Fsip2, Slc26a8, Ak7, Cep72,
Dpcd, Tekt3, Cep78, Dynlt2b, Spef2, Pip5k1a, Katnb1, Cby3, Entpd5, Tnp1, Cep70, Catsper3, Prss21, Ppp3cc, Spag17, Dnah3, Oaz3, Sypl1, Armc2, Nsun7, Wipf3, Spata3, Golga2, Tmem217, Armc12,
Bbs5, Wdr62, Kdm3a, Adgrg2, Cmtm4, Cetn1, Mycbpap, 1700052I22Rik, Slc35g3, Tmprss12, Hook1, Ggnbp2, Capza3, Cib4, Rimbp3, Odf4, Pfn3, M1ap, Tcte1, Stk33, Serpina5, Bbs1, Garin2, Psme4, Fhl5,
Ttc29, Fabp9, Cfap54, Spata46, Akap3, Tmf1, Mfsd14a, Hmgb2, Aspm, Oca2, Dcun1d1, Lcn8, Gba2, Cfap91, Efcab9, Znrf4, Adcy10, Nectin2, Spem2, Fam170a, Cfap119, Dnhd1, Odf2, Sirt1, Fsip1,
Sun3, Arrdc5, Bmi1, Tmem232, Ccdc181, Dnaaf6rt, Cfap57, Tekt4, Cibar1, Tssk3, Gk2, Esr1, Neurl1a, Iqub, Tmem138, Ccdc34, Pcsk4, Jam3, Septin4, Tulp2, Lrguk, Zpbp2, Foxn1, Prnd, Sox30,
Tbc1d20, Ros1, 4930463O16Rik, Ccdc159, Spata6, Kpna4, Ccdc188, Agtpbp1, Gtsf1, Nme5, Ccin, Cnot7, Tssk4, Egr4, Morn2, Kpna2, Pithd1, Slc22a14, Bbof1, Cfap70, Mkrn2, Ttll9, Cnih4, Ccdc62, Dnah17,
Tdrd5, Dlec1, Smpd1, Qki, Gorasp2, Tmc7, Fam50b, Spesp1, Xpo4, Baz1a, Actl9, Ing2, Odf1, Nphp1, Rapgef6, Spag11a, Cyp19a1, Actrt3, Fkbp4, Cct6b, Gopc, Cadm1, Irgc, Tysnd1, H1f7,
Adgb, Reep6, Styx, Tmem203, Crem, Ccdc146, Rsph1, Ehd1, Setx, Fbxo7, Cnbd2, Cylc1, Cfap53, Actl7a, Slirp, Tex51, Sec23ip, Katnal2, Lrrc46, Prm2, Lrp8, Acrbp, Ccdc152, Sgms1, Kmt2e,
Trim41, Csnk2a2, Cul4a, Best1, Prss54, Galntl5, Npc1, C2cd6, Zfy2, Tex38, Alkbh5, Spast, Nup210l, Hmga2, Prr19, Arl2bp, Cep128, Ccnyl1, Fam209, Ccdc87, Tex19.1, Cep131, Spmap2, Spag16, Drc1,
Ide, Spata20, Pms2, Lancl1, Prss55, Ccdc136, Spatc1l, Prss50, Ube2b, Actrt1, Zfp628, Cntln, Tdrp, Gmcl1, Septin12, Cfap157, Foxi1, Golga3, Brwd1, Smap2, Iqcg, Ncoa2, Ncoa5, Atat1, Catsperd,
Rabl2, Ube2j1, Ccer1, Cfap44, Mff, Selenop, Hipk4, Gpx4, Garin3, Dnah10, Mtmr14, Brd7, Adam7, Cabyr, Zpbp, Dnah2, Rimklb, Prnp, Elapor1, Mkks, Ssmem1, Dnali1

Gene list: MP_TERATOZOOSPERMIA
presence of structurally anomalous spermatozoa in the semen; malformations include the physical bending of the sperm to produce kinks or bends
Exact source: MP:0005578
